M13 metallopeptidases
Homo sapiens, HGNC gene groups

These genes encode zinc dependent metallopeptidases in which two of the zinc ligands are histidines in a 'HEXXH' motif. References: PMID:18215274, PMID:24395329.

Identifier: HGNC group 1439

Members (7):
- ECE1 (endothelin converting enzyme 1)
- ECE2 (endothelin converting enzyme 2)
- ECEL1 (endothelin converting enzyme like 1)
- KEL (Kell metallo-endopeptidase (Kell blood group))
- MME (membrane metalloendopeptidase)
- MMEL1 (membrane metalloendopeptidase like 1)
- PHEX (phosphate regulating endopeptidase X-linked)
